Organism: Mus musculus
Source: Alliance of Genome Resources disease annotations
Evidence codes: TAS traceable author statement

Associated genes (1):
- Gria1 (glutamate receptor, ionotropic, AMPA1 (alpha 1)): implicated, TAS (Gria1<tm1Rsp>) PMID:20699120

Disease: schizoaffective disorder
A psychotic disorder that is characterized by recurring episodes of mood fluctuations and a loss of contact with reality.
Identifier: DOID:5418
Synonyms: schizoaffective disorders
Parent terms: is a psychotic disorder; is a Psychotic Affective Disorders
